# MP:0000627 abnormal mammary gland morphology

Organism: Mus musculus
Source: Enrichr library MGI Mammalian Phenotype 2017
Set type: genes associated with a phenotype

Genes (18):
Foxb1, Cdkn2c, Brca1, ZNF613, Prl, Htatip2, Sirt1, Hr, Stat6, Neat1, Mrtfa, Cav1, Inhbb, Lalba, Btn1a1, Cdh3, Gpat4, Prokr2
